Transformed Migraine
Homo sapiens, Harmonizome dataset DisGeNET Gene-Disease Associations

Link: https://www.disgenet.org/browser/0/1/0/C1960870
Set type: disease
Association: gene-disease associations curated from genetic association studies
Measurement: genetic association by data aggregation from genome-wide association and other genetic association studies

Genes (41):
OPN1SW, TRPV1, COMT, PTX3, TAC1, PYCARD, PRKAR1A, CASR, PRKCG, NR1I3, GOLPH3, SOD2, OPRM1, GRIN2B, P2RX4, P2RY12, NPY, NGF, SPG7, CALCA, LEP, TYMS, WDHD1, CRP, MT-CO2,
GRIA1, GNB3, S100A12, GCG, TRIM13, MAOA, TRPM8, CXADR, ACE, DBH, ARR3, CYP3A4, PTGS2, SOD1, IL6, CYP1A2
